Organism: Homo sapiens
Source: Harmonizome dataset GO Biological Process Annotations
Set type: biological process
Association: gene-biological process associations from curated gene annotations
Measurement: association by literature curation

Genes (8):
GJA1, HDAC2, NOG, RBP4, SAV1, TBX5, TGFBR2, TP73

Gene list: negative regulation of cardiac muscle cell proliferation
Any process that stops, prevents, or reduces the frequency, rate or extent of cardiac muscle cell proliferation. (Gene Ontology, GO_0060044)
Link: http://amigo.geneontology.org/amigo/term/GO:0060044
